Pathway: PID_IL23_PATHWAY
Species: Rattus norvegicus
Database: MSigDB C2, Enrichment Map gene sets
Note: members projected from human orthologs

Genes (32):
- Alox12b (arachidonate 12-lipoxygenase, 12R type)
- Ccl12 (C-C motif chemokine ligand 12)
- Cd3e (CD3 epsilon subunit of T-cell receptor complex)
- Cd4 (Cd4 molecule)
- Cxcl3 (C-X-C motif chemokine ligand 3)
- Cxcl9 (C-X-C motif chemokine ligand 9)
- Ifng (interferon gamma)
- Il12b (interleukin 12B)
- Il17a (interleukin 17A)
- Il17f (interleukin 17F)
- Il18 (interleukin 18)
- Il18r1 (interleukin 18 receptor 1)
- Il19 (interleukin 19)
- Il1b (interleukin 1 beta)
- Il2 (interleukin 2)
- Il23a (interleukin 23 subunit alpha)
- Il23r (interleukin 23 receptor)
- Il24 (interleukin 24)
- Il6 (interleukin 6)
- Itga3 (integrin subunit alpha 3)
- Jak2 (Janus kinase 2)
- Nfkb1 (nuclear factor kappa B subunit 1)
- Nfkbia (NFKB inhibitor alpha)
- Nos2 (nitric oxide synthase 2)
- Pik3r1 (phosphoinositide-3-kinase regulatory subunit 1)
- Rela (RELA proto-oncogene, NF-kB subunit)
- Socs3 (suppressor of cytokine signaling 3)
- Stat1 (signal transducer and activator of transcription 1)
- Stat3 (signal transducer and activator of transcription 3)
- Stat4 (signal transducer and activator of transcription 4)
- Stat5a (signal transducer and activator of transcription 5A)
- Tnf (tumor necrosis factor)
